Gene set: negative regulation of growth
Species: Homo sapiens
Database: Harmonizome dataset GO Biological Process Annotations 2015
Description: Any process that stops, prevents or reduces the rate or extent of growth, the increase in size or mass of all or part of an organism. (Gene Ontology, GO_0045926)
Link: http://amigo.geneontology.org/amigo/term/GO:0045926
Set type: biological process

Genes (214):
ACVR1B, ACVRL1, ADAM15, ADIPOR1, ADIPOR2, ADRB1, ADRB2, ADRB3, AGT, AGTR2, ALOX15B, ANKRD26, APBB1, APBB2, ARHGAP4, ATXN2, BBS2, BCL2, BCL6, BDKRB1, BMP10, BMP4, BMPR2, BST2, BTG1,
C10orf90, CAMP, CAPRIN2, CAV3, CCDC85B, CD36, CDA, CDHR2, CDK5, CDK5R1, CDKL3, CDKN1A, CDKN1B, CDKN2A, CDKN2AIP, CDKN2C, CDKN2D, CGREF1, CRLF3, CRYAB, CTSG, CYP27B1, DACT3, DCBLD2, DCC,
DCSTAMP, DCUN1D3, DDX3X, DNAJB2, DNAJC2, DRAXIN, EAF2, EI24, ELANE, ENO1, ENPP1, ESR2, FBP1, FGF13, FGFR3, FHL1, FLCN, FOXK1, FRZB, FXN, GAL, GAS1, GDF2, GDF9, GJA1,
GNG4, GPC3, GREM1, GSK3A, HDAC2, HIF1A, HNF4A, HRG, HYAL1, HYAL2, IFNG, IL10, IL12B, ING1, ING4, ING5, INHBA, IP6K2, IRF8, JADE1, LBP, LGMN, LMTK1, LTA, MBL2,
MEN1, MPO, MSTN, MSX1, MT1A, MT1B, MT1E, MT1F, MT1G, MT1H, MT1M, MT1X, MT2A, MT3, MUL1, MYL2, NAIF1, NDRG3, NDUFA13, NDUFS3, NKD1, NME6, NOD2, NOG, NPPA,
NPPB, NPR1, NRP1, NTN1, OSGIN1, PHB1, PI16, PLAC8, PLXNA3, PML, PNPT1, PPARD, PPARG, PPP1R9B, PPP2CA, PPP2R1A, PPT1, PSRC1, PTCH1, PTEN, PTK2, PTK6, PTPRJ, RACK1, RAI1,
RBBP7, RBP4, RERG, RNF6, RTN4, SAV1, SCGB3A1, SEMA3A, SEMA3F, SEMA4F, SEMA5A, SERPINE2, SERTAD2, SERTAD3, SFRP1, SFRP2, SFRP5, SH3BP4, SIPA1, SIRT1, SLC6A4, SLIT1, SLIT2, SLIT3, SMAD3,
SMAD4, SMARCA2, SMARCA4, SOX17, SPART, SPP1, ST7L, STC2, STK11, STK3, STK4, TBX5, TCF7L2, TCHP, TGFB1, TGFB2, TGFBR2, TIRAP, TLR2, TNF, TNK1, TNR, TP53, TP53TG5, TP73,
TRIM40, TRO, TSPYL2, ULK1, ULK2, WFDC1, WNT11, WNT3, WNT3A, WNT5A, WT1, WWC1, WWC2, WWC3
